MAPK4 (Homo sapiens): relations recorded in MSigDB transcription factor motif sets

MAPK4 has its expression controlled by HMGA1; REPIN1; STAT6; TCF12.